Calcium Channel Activity (GO:0005262)
Homo sapiens, Enrichr library GO Molecular Function 2026

Set type: genes annotated to a Gene Ontology molecular function
Resource: http://www.geneontology.org/

Genes (98):
SLC24A5, CACNA1C, TRPM1, TMBIM1, CACNA1H, TRPA1, CACNA2D3, CACNA1I, SLC24A1, OPRM1, TRPC4AP, PKD2L2, CACNA2D1, TRPC7, MCU, NALF2, CACNA1S, CACHD1, PKDREJ, NALF1, CACNB3, CACNB4, CACNA1G, MCOLN2, GRIN3B,
TRPV6, PKD2L1, TRPM6, TMBIM4, PANX3, TMC1, CACNG6, MCOLN1, TRPM8, TRPV5, TRPV4, CATSPER3, SLC24A3, P2RX4, TRPC4, SEC61A1, RYR2, P2RX1, TRPC5, PKD1L2, CACNA1A, TMC2, TRPM2, PKD1L1, SLC24A4,
ORAI3, CACNG2, CACNG5, ORAI2, TRPV1, CACNA2D4, CACNB1, ORAI1, TRPV2, FAIM2, TRPV3, CACNA1E, CACNG8, CATSPER4, SLC24A2, CATSPER2, TRPC1, CACNB2, MCOLN3, TMCO1, GRIN1, CACNA1B, TRPM7, STIM2, TRPC3,
PKD1L3, RYR1, TRPC6, CUL5, ANO9, CACNA1F, PKD1, CACNA2D2, TMBIM6, PSEN1, CACNA1D, TRPM3, CACNG3, CACNG4, CHRNA7, PANX1, CATSPER1, GHITM, NCS1, GRINA, TPCN2, CACNG7, PKD2
